Set: Apoptosis regulation
Species: Homo sapiens
Database: Enrichr library BioPlanet 2019
Set type: genes taking part in a curated pathway
Resource: https://tripod.nih.gov/bioplanet/

Genes (78):
- APPL1 (adaptor protein, phosphotyrosine interacting with PH domain and leucine zipper 1)
- ARHGAP10 (Rho GTPase activating protein 10)
- ATM (ATM serine/threonine kinase)
- CASP3 (caspase 3)
- CASP9 (caspase 9)
- CCNE1 (cyclin E1)
- CCNE2 (cyclin E2)
- CDC25A (cell division cycle 25A)
- CDK2 (cyclin dependent kinase 2)
- CDKN1A (cyclin dependent kinase inhibitor 1A)
- CDKN1B (cyclin dependent kinase inhibitor 1B)
- CHEK1 (checkpoint kinase 1)
- CHEK2 (checkpoint kinase 2)
- COP1 (COP1 E3 ubiquitin ligase)
- DAPK1 (death associated protein kinase 1)
- DAPK2 (death associated protein kinase 2)
- DAPK3 (death associated protein kinase 3)
- DCC (DCC netrin 1 receptor)
- IFNG (interferon gamma)
- LOC100132108
- MAGED1 (MAGE family member D1)
- MDM2 (MDM2 proto-oncogene)
- PAK2 (p21 (RAC1) activated kinase 2)
- POMP (proteasome maturation protein)
- PSMA1 (proteasome 20S subunit alpha 1)
- PSMA2 (proteasome 20S subunit alpha 2)
- PSMA3 (proteasome 20S subunit alpha 3)
- PSMA4 (proteasome 20S subunit alpha 4)
- PSMA5 (proteasome 20S subunit alpha 5)
- PSMA6 (proteasome 20S subunit alpha 6)
- PSMA6P4 (proteasome subunit alpha 6 pseudogene 4)
- PSMA7 (proteasome 20S subunit alpha 7)
- PSMA8 (proteasome 20S subunit alpha 8)
- PSMB1 (proteasome 20S subunit beta 1)
- PSMB10 (proteasome 20S subunit beta 10)
- PSMB11 (proteasome subunit beta 11)
- PSMB2 (proteasome 20S subunit beta 2)
- PSMB3 (proteasome 20S subunit beta 3)
- PSMB4 (proteasome 20S subunit beta 4)
- PSMB5 (proteasome 20S subunit beta 5)
- PSMB6 (proteasome 20S subunit beta 6)
- PSMB7 (proteasome 20S subunit beta 7)
- PSMB8 (proteasome 20S subunit beta 8)
- PSMB9 (proteasome 20S subunit beta 9)
- PSMC1 (proteasome 26S subunit, ATPase 1)
- PSMC1P4 (proteasome 26S subunit, ATPase 1 pseudogene 4)
- PSMC2 (proteasome 26S subunit, ATPase 2)
- PSMC3 (proteasome 26S subunit, ATPase 3)
- PSMC4 (proteasome 26S subunit, ATPase 4)
- PSMC5 (proteasome 26S subunit, ATPase 5)
- PSMC6 (proteasome 26S subunit, ATPase 6)
- PSMD1 (proteasome 26S subunit, non-ATPase 1)
- PSMD10 (proteasome 26S subunit, non-ATPase 10)
- PSMD11 (proteasome 26S subunit, non-ATPase 11)
- PSMD12 (proteasome 26S subunit, non-ATPase 12)
- PSMD13 (proteasome 26S subunit, non-ATPase 13)
- PSMD14 (proteasome 26S subunit, non-ATPase 14)
- PSMD2 (proteasome 26S subunit ubiquitin receptor, non-ATPase 2)
- PSMD3 (proteasome 26S subunit, non-ATPase 3)
- PSMD4 (proteasome 26S subunit ubiquitin receptor, non-ATPase 4)
- PSMD5 (proteasome 26S subunit, non-ATPase 5)
- PSMD6 (proteasome 26S subunit, non-ATPase 6)
- PSMD7 (proteasome 26S subunit, non-ATPase 7)
- PSMD8 (proteasome 26S subunit, non-ATPase 8)
- PSMD9 (proteasome 26S subunit, non-ATPase 9)
- PSME1 (proteasome activator subunit 1)
- PSME2 (proteasome activator subunit 2)
- PSME3 (proteasome activator subunit 3)
- PSME4 (proteasome activator subunit 4)
- PSMF1 (proteasome inhibitor subunit 1)
- RPS27A (ribosomal protein S27a)
- SEM1 (SEM1 26S proteasome subunit)
- TP53 (tumor protein p53)
- UBA52 (ubiquitin A-52 residue ribosomal protein fusion product 1)
- UBB (ubiquitin B)
- UBC (ubiquitin C)
- UNC5A (unc-5 netrin receptor A)
- UNC5B (unc-5 netrin receptor B)
